Transcription factor: ZNF501 (zinc finger protein 501)
Species: Homo sapiens
Database: ChEA3 tissue library, lung
Content: genes co-expressed with the factor in samples of this tissue

Co-expressed genes (300):
RP11-52B19.1, RP11-423E7.1, RP11-290D2.5, HMGN2P21, HNRNPA1P45, RP11-388M20.7, UBE2V2P1, SLC25A51P2, RPS3AP30, RPL7AP3, MFAP1P1, RP11-328C8.2, NXF4, LSM6P2, RP11-366M4.17, HSPD1P16, EEF1E1-BLOC1S5, AP000866.1, RP11-275F13.3, RP11-883G10.1, CLCNKB, ATP5PBP1, SPATA3, KRT18P34, AC105052.1,
EIF1P2, KRT18P28, RP1-130L23.1, AC068522.4, PIGHP1, CDC42P3, HMGB3P6, AC006994.1, AC009474.2, KRT18P67, AADACL3, ZNF491, AP000361.2, AC073465.1, AC068134.10, ATP5PDP2, ZNF823, RP11-390K5.1, CXADRP3, ZFP2, CTB-79E8.3, RPL7P35, C19orf18, CALM2P4, TRIM32,
ZNF93, RP11-214K3.25, CLRN1, RPL36AP43, TEX29, NSRP1P1, ITIH1, ZNF57, IGSF5, RP11-400K9.1, RP1-186E20.1, HNRNPA1P29, CH17-60O17.11, IGHVII-44-2D, RP11-114H24.4, TRMT13, PGPEP1L, FCRLB, SPACA7, CTC-448F2.6, PES1P2, SNRPD2P1, RP11-651P23.2, MYO1H, RPL23AP55,
ANKK1, FRG1EP, AC139085.2, CLCNKA, RAB40AL, CEP57L1, CXorf58, RP11-1109M24.14, ZNF133, NTN3, RP11-467L13.4, CTD-2666L21.1, RP11-80H5.5, RPS26P31, RP13-258O15.1, POGLUT2, EIF4A1P5, MTND5P2, PCDHB14, TIMM8A, RP11-241F15.3, MCHR2, RPS10P3, RP11-531F16.3, OVOL2,
AC007365.4, RPL19P21, RPL7P24, LINC00933, ZNF837, NDUFAF6, CALM2P3, RP11-672L10.5, ANKRD10, ZNF606, ZSCAN10, CPLANE2, SNRPGP8, TAF5, TBC1D3P2, NPIPA2, VPS35P1, AL132640.1, AC068533.7, RPL17P33, C10orf71, SLC39A4, FANCB, NDUFC2, ZNF355P,
RP11-558O12.1, RANBP6, TULP1, RPL36P18, OR7E117P, CTD-2547E10.6, FANCF, ASIC4, LLFOS-48D6.2, H2AC19, RPL7AP73, RPL30P4, ZNF607, NHP2P1, CDY22P, RP4-592A1.2, UBE2L4, PRR23C, ATP5MGP3, RP11-281J9.1, ZNF840P, NCOR1P1, FBXO4, HNRNPA3P10, RP1-179N16.3,
CLEC4C, NFXL1, CH17-53B9.2, NDUFB6, RALGAPA1P1, RP11-810D13.1, TPST1, ZNF221, CTA-326K9.1, VRTN, ZNF77, ZNF879, MYLK2, RP4-706A16.3, TAF7, RPL18AP7, RP11-215A21.2, TUBB2BP1, RP4-583P15.14, C3orf18, RP11-220I1.4, ANKRD49, ZNF561, RP11-529K1.3, RAC1P2,
POP1, PPIAP32, RP11-621K7.1, RP11-16F15.2, RP11-164N20.2, CLEC18A, RP11-624L12.1, LSM5, FGD5P1, PRSS53, CDK7, RPL31P1, RPL10P1, BEX2, PLA2G7, MRPL32, CCDC126, AC009120.8, LIAS, ERCC8, NFRKB, CGREF1, BNIP3P37, LSM6, RP11-170M17.2,
WDR75, POPDC3, AC002398.9, MEIOB, RPL37P6, ASTE1, ZNF813, RP11-319C21.1, VCPKMT, AC069542.1, SLC39A5, ZNF677, RPL21P11, THAP1, DORIP1, LRRTM1, RP11-234N17.1, RP11-247I13.3, SRFBP1, RBM48, ANKRD46, RP1-34B20.4, ZKSCAN7, RP11-592N21.1, ATP1B3P1,
RP11-606M12.1, ZNF441, CTB-70D19.1, RP11-638I8.1, DEMA1, AC107081.1, TRIM52, TEX13C, RP11-927P21.7, EEF1A1P42, RP11-267J23.4, KTI12, RP1-128O3.6, ATP5MGP7, RPL34P29, DSCR8, LAPTM4BP2, AC083855.5, RP11-366L18.1, RPP40, USPL1, MTCO3P27, PEBP1P1, XCR1, ZNF815P,
TOMM22P1, TRAJ35, RPL5P26, OR7E100P, CLMB, RP11-113D6.3, AC012671.2, ZNF454, CYP4F9P, RP11-618P13.1, MED30, RP11-669B18.1, CTD-2331H12.8, RP11-235E17.2, TMEM170A, SPMIP11, RP11-1O7.1, RP1-140K8.2, SS18L2, RP3-399J4.2, ZNF69, NPIPA3, RP11-254A17.1, DHX35, OR55B1P,
AC007389.2, RPS3AP2, ZNF770, RAB40A, RP1-276J11.2, TSTD2, RPL9P2, RPL12P37, RPL12P13, RPS20P1, LAGE3, RP11-12J10.3, OR5M2P, RPS12P5, EIF4A1P3, NPAS1, ZNF626, RP11-314A20.1, RPL12P19, AC091654.7, COPS4, GVQW1, ABRACL, RP11-430H12.2, RPL31P7
